Gene list: voltage-gated calcium channel activity (GO:0005245)
Species: Danio rerio
Database: FishEnrichr library GO Molecular Function 2018
Set type: genes annotated to a Gene Ontology molecular function

Genes (39):
- cacna1ha (calcium voltage-gated channel subunit alpha1 Ha)
- cacng3b (calcium voltage-gated channel auxiliary subunit gamma 3b)
- cacnb3a (calcium voltage-gated channel auxiliary subunit beta 3a)
- cacnb2b (calcium voltage-gated channel auxiliary subunit beta 2b)
- cacna1da (calcium voltage-gated channel subunit alpha1 Da)
- atp6v0cb (ATPase H+ transporting V0 subunit cb)
- cacna1ia (calcium voltage-gated channel subunit alpha1 Ia)
- cacna1bb (calcium voltage-gated channel subunit alpha1 Bb)
- cacng8b (calcium voltage-gated channel auxiliary subunit gamma 8b)
- cacng5a (calcium voltage-gated channel auxiliary subunit gamma 5a)
- cacna1hb (calcium voltage-gated channel subunit alpha1 Hb)
- cacng2b (calcium voltage-gated channel auxiliary subunit gamma 2b)
- cacna1eb (calcium voltage-gated channel subunit alpha1 Eb)
- cacng7b (calcium voltage-gated channel auxiliary subunit gamma 7b)
- cacna1fb (calcium voltage-gated channel subunit alpha1 Fb)
- cacng2a (calcium voltage-gated channel auxiliary subunit gamma 2a)
- cacnb3b (calcium voltage-gated channel auxiliary subunit beta 3b)
- cacng4b (calcium voltage-gated channel auxiliary subunit gamma 4b)
- cacna1ab (calcium voltage-gated channel subunit alpha1 Ab)
- cacna1ba (calcium voltage-gated channel subunit alpha1 Ba)
- cacna1sa (calcium voltage-gated channel subunit alpha1 Sa)
- cacng4a (calcium voltage-gated channel auxiliary subunit gamma 4a)
- cacna1sb (calcium voltage-gated channel subunit alpha1 Sb)
- cacng3a (calcium voltage-gated channel auxiliary subunit gamma 3a)
- cacng7a (calcium voltage-gated channel auxiliary subunit gamma 7a)
- cacng8a (calcium voltage-gated channel auxiliary subunit gamma 8a)
- cacnb1 (calcium voltage-gated channel auxiliary subunit beta 1)
- cacng5b (calcium voltage-gated channel auxiliary subunit gamma 5b)
- cacna1c (calcium voltage-gated channel subunit alpha1 C)
- cacna1g (calcium voltage-gated channel subunit alpha1 G)
- tmc2a (transmembrane channel-like 2a)
- cacnb2a (calcium voltage-gated channel auxiliary subunit beta 2a)
- cacnb4b (calcium voltage-gated channel auxiliary subunit beta 4b)
- tpcn2 (two pore segment channel 2)
- cacna1aa (calcium voltage-gated channel subunit alpha1 Aa)
- cacna1db (calcium voltage-gated channel subunit alpha1 Db)
- cacnb4a (calcium voltage-gated channel auxiliary subunit beta 4a)
- tmc2b (transmembrane channel-like 2b)
- cacna1fa (calcium voltage-gated channel subunit alpha1 Fa)
